GO term: microtubule polymerization or depolymerization
Species: Aspergillus nidulans FGSC A4
Database: Gene Ontology annotations
Description: Assembly or disassembly of microtubules by the addition or removal of tubulin heterodimers from a microtubule.
Identifier: GO:0031109
Synonyms: microtubule dynamics
Parent terms: is a microtubule cytoskeleton organization
Child terms with annotated genes: microtubule depolymerization (3); microtubule polymerization (11)
Aspect: biological process
Evidence codes: IEA electronic annotation

Genes annotated directly (1):
- alpA (protein alpA): involved in, IEA

Further genes annotated to more specific terms (13):
mipA AN1361 ANIA_08120 ANIA_01005 stu1 benA ANIA_04867 ANIA_02176 ANIA_05873 kipB tubA ANIA_03062 nudE
